# regulation of vesicle fusion

Organism: Mus musculus
Source: Gene Ontology annotations
Aspect: biological process
Evidence codes: IEA electronic annotation; IMP mutant phenotype; ISO sequence orthology; ISS sequence or structural similarity

Any process that modulates the frequency, rate or extent of vesicle fusion.

Genes annotated directly (5):
- Stxbp1 (syntaxin binding protein 1): involved in, ISO
- Cplane2 (ciliogenesis and planar polarity effector 2): involved in, ISS
- Syt4 (synaptotagmin IV): involved in, IMP (occurs in neuron projection terminus; has input microvesicle; occurs in neuron projection terminus; has input dense core granule) PMID:19136969; ISO; IEA
- Syt1 (synaptotagmin I): involved in, ISO; IEA
- Slamf1 (signaling lymphocytic activation molecule family member 1): acts upstream of or within, IMP PMID:22493499

Further genes annotated to more specific terms (45):
- Abca3 (ATP-binding cassette, sub-family A member 3)
- Abhd17a (abhydrolase domain containing 17A)
- Ankrd27 (ankyrin repeat domain 27)
- Anxa1 (annexin A1)
- Anxa2 (annexin A2)
- C2cd5 (C2 calcium-dependent domain containing 5)
- Cacna1b (calcium channel, voltage-dependent, N type, alpha 1B subunit)
- Coro1a (coronin, actin binding protein 1A)
- Cplx1 (complexin 1)
- Cplx2 (complexin 2)
- Cplx3 (complexin 3)
- Cplx4 (complexin 4)
- Doc2a (double C2, alpha)
- Doc2b (double C2, beta)
- Doc2g (double C2, gamma)
- Erc1 (ELKS/RAB6-interacting/CAST family member 1)
- Erc2 (ELKS/RAB6-interacting/CAST family member 2)
- Grik5 (glutamate receptor, ionotropic, kainate 5 (gamma 2))
- Kif5b (kinesin family member 5B)
- Pla2g4a (phospholipase A2, group IVA (cytosolic, calcium-dependent))
- Prrt2 (proline-rich transmembrane protein 2)
- Rab3a (RAB3A, member RAS oncogene family)
- Rimbp2 (RIMS binding protein 2)
- Rims1 (regulating synaptic membrane exocytosis 1)
- Rims2 (regulating synaptic membrane exocytosis 2)
- Rph3a (rabphilin 3A)
- Rph3al (rabphilin 3A-like (without C2 domains))
- Snap25 (synaptosomal-associated protein 25)
- Snca (synuclein, alpha)
- Sphk1 (sphingosine kinase 1)
- Syt11 (synaptotagmin XI)
- Syt13 (synaptotagmin XIII)
- Syt2 (synaptotagmin II)
- Syt3 (synaptotagmin III)
- Syt5 (synaptotagmin V)
- Syt7 (synaptotagmin VII)
- Syt8 (synaptotagmin VIII)
- Syt9 (synaptotagmin IX)
- Tbc1d4 (TBC1 domain family, member 4)
- Trim9 (tripartite motif-containing 9)
- Unc13a (unc-13 homolog A)
- Vamp1 (vesicle-associated membrane protein 1)
- Vamp2 (vesicle-associated membrane protein 2)
- Znrf1 (zinc and ring finger 1)
- Znrf2 (zinc and ring finger 2)

Identifier: GO:0031338
Parent terms: is a regulation of organelle organization; is a regulation of vesicle-mediated transport
Regulates: regulates vesicle fusion
Child terms with annotated genes: negative regulation of vesicle fusion (7); positive regulation of vesicle fusion (28); regulation of synaptic vesicle fusion to presynaptic active zone membrane (31); regulation of endosomal vesicle fusion (1)
